activation of innate immune response (GO:0002218)
Rattus norvegicus, miEAA, GO Annotations indirect mature

microRNAs (5):
rno-miR-1-3p rno-miR-141-3p rno-miR-181c-5p rno-miR-199a-5p rno-miR-27a-3p
